GO term: DNA replication preinitiation complex
Species: Macaca mulatta
Database: Gene Ontology annotations
Description: A protein-DNA complex assembled at eukaryotic DNA replication origins immediately prior to the initiation of DNA replication. The preinitiation complex is formed by the assembly of additional proteins onto an existing prereplicative complex. In budding yeast, the additional proteins might include Cdc45p, Sld2p, Sld3p, Dpb11p, DNA polymerases, and others; in fission yeast the GINS complex is present.
Identifier: GO:0031261
Synonyms: pre-IC
Parent terms: is a protein-DNA complex; is a nuclear protein-containing complex; part of nucleoplasm
Child terms with annotated genes: GINS complex (5); CMG complex (11)
Aspect: cellular component
Evidence codes: IBA biological aspect of ancestor

Genes annotated directly (2):
- CDC45 (cell division cycle 45): part of, IBA
- ORC3 (origin recognition complex subunit 3): part of, IBA

Further genes annotated to more specific terms (11):
GINS1, GINS2, GINS3, GINS4, MCM2, MCM3, MCM4, MCM5, MCM6, MCM7, SLC5A8
